inosine catabolic process
Drosophila melanogaster, Gene Ontology annotations

The chemical reactions and pathways resulting in the breakdown of inosine, hypoxanthine riboside, a nucleoside found free but not in combination in nucleic acids except in the anticodons of some tRNAs.

Identifier: GO:0006148
Synonyms: inosine breakdown; inosine catabolism; inosine degradation
Parent terms: is a inosine metabolic process; is a purine ribonucleoside catabolic process
Aspect: biological process
Evidence codes: IBA biological aspect of ancestor

Genes annotated directly (2):
- CG18128 (uncharacterized protein): involved in, IBA
- CG16758 (uncharacterized protein): involved in, IBA
